Organism: Homo sapiens
Source: Gene Ontology annotations
Aspect: molecular function
Evidence codes: EXP inferred from experiment; IBA biological aspect of ancestor; IDA direct assay; IEA electronic annotation; TAS traceable author statement

Genes annotated directly (1):
- CRAT: enables, EXP PMID:15099582; IDA PMID:15099582; IDA PMID:23485643; IDA (occurs in liver; has input butyryl-CoA; has input acetyl-CoA; has input octanoyl-CoA; has input propionyl-CoA) PMID:2351134; 3 more

GO term: carnitine O-acetyltransferase activity
Catalysis of the reaction: acetyl-CoA + carnitine = (R)-O-acetylcarnitine + CoA.
Identifier: GO:0004092
Parent terms: is a carnitine O-acyltransferase activity; is a O-acetyltransferase activity
